ZNF354C human tf ARCHS4 coexpression
Homo sapiens, Enrichr library ARCHS4 TFs Coexp

Set type: genes whose expression correlates most with the named gene across public RNA-seq samples
Resource: http://amp.pharm.mssm.edu/archs4

Genes (299):
ABHD17B, ABI2, AC005042.2, AC006116.27, AC068533.7, AC107982.4, AC254952.1, ACTL10, ADAM18, ADAMTS5, ADGRL3, AKT3, AL138706.1, ANGPTL1, ANKRD10, ANKRD50, AP3S1, APC, AREL1, ARRDC3, ATP10D, ATP1B1P1, ATR, ATRX, ATXN1,
ATXN10, BCLAF1, BDH2, BLTP1, BORA, BRWD1, C10orf88, C21orf91, C5orf34, C8orf89, CACNA2D1, CAPNS2, CCDC14, CCDC18, CCDC66, CCND2, CDH2, CDH4, CENPVL1, CEP152, CEP170, CEP83, CERKL, CGB2, CHD9,
CHL1, CLC, CLCF1, CLK4, CNST, CREB1, CRMP1, CTC-329H14.1, CTD-2021A8.2, CTD-2298J14.1, CTD-2643K12.1, CTPS2, CWC22, CXorf38, DBN1, DCLK2, DDX17, DHX16, DPY19L2, DSEL, DUTP2, EDEM3, EEA1, EEF1A1P25, EIF4EP1,
ELF4, ENPP4, EPC1, EPS15, ERICH6B, EXOC6, FAM201B, FAM219B, FAM8A1, FAT4, FBXO42, FBXW7, FGFR1OP2, FNBP1L, FRY, FYN, FZD3, GAB1, GABPA, GJC3, GPC2, GPR137C, GPR151, GRK3, GS1-531I17.3,
GXYLT1P6, HDC, HEATR4, HERC4, HMGB1, HNRNPDL, HSDL1, HSPA8P4, HTR1DP1, IL17RD, INSRR, JAKMIP3, KAT6B, KCNK4, KCNQ3, KDM4D, KDM5B, KIDINS220, KIF18A, KIF1B, KLHDC1, KLHL11, KLRD1, LBX2, LDHAP2,
LIN9, LOC440461, LUC7L3, LUZP6, MACROH2A2, MAGED1, MAGED4, MAGED4B, MAGOH2P, MAP2, MAT2B, MCC, MCM9, MINDY2, MOB3B, MPDZ, MPPED2, MTCO1P28, MTND1P32, MTND2P38, MYCBP2, NCK1, NFYA, NIFKP3, NOXO1,
NPM1P36, OGA, PCDHB2, PCNX4, PET117, PEX2, PGAM1P7, PGAP1, PHB1P6, PHF10, PIAS2, PIGK, PITPNB, PKD2, PKIA, PLEKHA3P1, PLEKHA8, PMS2P3, PNISR, PNMA1, PPIAP16, PPIL3, PPIP5K2, PPP1R12A, PPWD1,
PTPRS, PUM2, RAB9B, RABGAP1, RBL1, RBMX, RCOR3, REV3L, RFX3, RHEX, RIMKLB, RMDN1, ROBO1, RP1-127B20.4, RP1-130G2.1, RP11-112N19.1, RP11-141O19.1, RP11-200A13.2, RP11-216N21.1, RP11-256G5.1, RP11-269C4.1, RP11-281O15.7, RP11-294C11.5, RP11-295P9.13, RP11-297B17.2,
RP11-332L8.1, RP11-345P4.6, RP11-437B10.1, RP11-451M19.2, RP11-509M23.1, RP11-532L16.1, RP11-535M15.2, RP11-53I6.1, RP11-59H7.1, RP11-697E2.9, RP11-6C10.1, RP11-744K17.8, RP11-801G16.2, RP4-778K6.1, RP5-1107A17.2, RPF2, RPL12P20, RPL12P26, RPL21P50, RPL23AP90, RPL36AP55, RPL37P25, RPL7AP58, RPS15AP5, RPS23P5,
RPSAP2, RPSAP44, RPSAP76, RTN1, S100PBP, SACS, SCAF8, SEC24B, SF3B1, SFR1, SLC25A24, SLC25A43, SLC35A4, SMARCAD1, SNRPCP3, SPDYA, SRSF2, SS18, SSBP2, ST8SIA2, STK32C, STOX2, SUGT1P1, TAF2, TAOK1,
TBC1D19, TET2, THAP9, TMEM218, TMEM65, TMUB2, TNIK, TNKS, TPT1P5, TRBV5-1, TRBV5-5, TRIM2, TTBK2, TTC3, TUBB2B, UBA52P7, UBE3A, UBE3C, UBXN2B, UBXN7, UGP2, ULK2, USP41P, WDFY3, WDR35,
WDR47, XRCC6P3, ZBTB24, ZFP62, ZFTA, ZKSCAN7, ZMYM4, ZNF335, ZNF404, ZNF438, ZNF470, ZNF532, ZNF548, ZNF572, ZNF610, ZNF615, ZNF644, ZNF681, ZNF736, ZNF737, ZNF782, ZNF808, ZNF91, ZRANB1
